HS571T
Homo sapiens, Harmonizome dataset CCLE Cell Line Gene Expression Profiles

Set type: cell line
Association: gene-cell line associations by differential expression of gene across cell lines
Measurement: gene expression by microarray

High expression (425):
CLEC3B LOC100506725 SMCO3 MYH11 IRAG1 INKA2 PRRT1 CYB5R3 LRRC32 BST1 ANK3 SYNPO2 HSPB2 PRELP ADH1B FOXS1 ENG LOC728392 ITGA7 RGS7BP BMERB1 MYOZ2 SLIT3 PLAC9 SLC2A4
ABCA9 GSTM5 CRHBP RHOJ MEF2A PODN NKAPL ABHD4 TP53I11 PLA2G4C ARSK SERF2 CALHM2 ATP6V0E1 LMOD1 LACC1 SLC12A4 MXD4 FREM3 ECRG4 POLR2L PTGIR CACNB4 FZD4 EFEMP2
PPP1R14A PLBD2 FGF1 CCN3 FAM43A SECTM1 PADI2 PCDH10 ZBTB4 FXYD1 SH3D19 CD36 TM6SF2 ARHGAP1 CTIF ERCC6 COX7A1 FLT3LG CORIN SYNPO2L TWIST2 SOD3 PRKG1 SLCO1C1 PCYOX1
VKORC1 KCNE4 CTF1 TMEM200A FBLN5 CYBRD1 VEGFB HSPB7 C1orf198 NIPAL3 MFAP3L INMT SHISA4 PPME1 SGCA JAM2 TCTA SLC30A4 CSH2 RIMS1 NGF KCNK2 LUZP2 FOXC2 SNX33
RRAS PALM COL15A1 PGBD3 EVI5 PDIA5 IFFO1 CTSK SERPINB2 IDUA PKD2 FABP3 SMIM29 SEPTIN7 NAGLU COL6A6 SEL1L2 THAP8 ACVRL1 ARMC9 DMD PDGFRB PRAF2 TMEM50A LIMS2
DCN PARD3B TMEM115 TMEM127 RHBDF1 CCL13 PLPP1 PEA15 HSPB6 KCTD16 NATD1 TBC1D17 ANGPTL1 ACYP2 MYL9 RNF180 RNH1 VASN GGT5 STX12 LYSMD4 RTL8C GSG1 MEDAG GNPTG
CD59 DMPK LOC100506351 TRPC4 PHYHIP ANKRD37 ZBED11 RHOA RABAC1 COXFA4L2 STC2 FBXL9P EBF2 PTGIS OPTN ADGRF5 AEBP1 GZMK PPP1R7 TIMP1 TOM1 MAP1A AAMDC CACNA2D1 AQP1
PIK3IP1 WWP2 CD248 C11orf68 OLFML1 CARMN COPZ2 OSR1 P3H3 RRAGC CRYAB S100A3 SLC27A1 C1orf54 SLC25A4 CXCL12 CCDC81 LINC01465 VPS26C SUGCT CCDC107 PLPPR4 MTFR1L TMEM234 ABCA8
SMPD1 PLOD1 ARSB TNS1 NRXN3 LINC02381 OAZ2 FBLN2 SCUBE3 LRP10 PDE3A ROR1 TRIOBP CLIP3 PPP1R3C ELAPOR2 TEK PDE4DIP F10 AP2A1 MMP19 COBLL1 PGR NAALADL1 MGARP
CCDC92 CYP2U1 EVA1B B3GALT2 CDC42EP2 ATP6V1E1 ELN NUDT18 LTBP2 NAPA SLC31A2 EHD3 STIMATE WDR1 FRMPD4 EMCN CRELD1 CD151 NAGK PTX3 NOTCH3 ITIH3 NTF3 TPRG1L CYB5D2
TRPV2 FMOD COL6A2 TAGLN DEPTOR MS4A12 CPQ FABP4 ARHGAP24 SUSD1 SASH1 DEPP1 PAMR1 DDAH2 EGFLAM TMEM130 ATOH8 PHETA2 SAMD14 YIF1B KCNS2 CALHM5 ZNF423 CDKN1A MAN2B2
ACTA2 ADAMTS2 F2RL2 STAT1 HNMT NTN4 GMNC NAV3 PLA2G15 GNA14 QSOX1 NUPR1 GPR176 ZFYVE1 LOC100505498 DLGAP4 CALD1 ARMCX3 ATOSB GARIN1B COL5A3 LRRC2 FADS3 ZNF449 ECM1
SIL1 LRRN4CL RNF146 CYB561A3 MGLL LPA LYVE1 MFGE8 C16orf86 EPAS1 ADGRL4 DDX20 EMILIN2 ATP13A3 MAP1LC3A RXFP1 PIP5K1C TCF21 TRAM2 KCTD12 SUSD2 BMP1 ZBTB47 IGFBP4 MYCT1
CLTB EXT1 FAM162B PRR15 YPEL3 PLXND1 SLC35G3 GDF5 SEMA3D GRN SLC38A7 SH3BGRL3 PARVA HEG1 CHRM2 CCNDBP1 AK1 CST2 EDNRA VAMP5 ART4 SPATA18 INHBA PDE1C TNFRSF10D
HTR7P1 GPR21 MAP10 HEBP1 LAMC1 ITGBL1 FANK1 NID2 PEAK1 EHD2 PLEKHO2 CMKLR2 KCNJ6 TMEM119 GNAI2 STOML1 TPST2 SCN9A MPV17 ANGPTL2 CLIC4 NLRP10 GBE1 FAP ADAM33
TMEM219 OST4 ASPA ITGA8 ADAM12 TRAV36DV7 PALMD DHX29 SORBS3 FIG4 CCDC190 LOC100507165 GLRX RCN3 MRGPRF FPR3 BRI3 PIK3R1 LOX GRK5 DACT3 CERCAM LOC728730 PDE1A C1R
NPY6RP RPTN VPS18 HOXC8 GSN AZGP1P1 IL22 CERS5 LOC100507277 TK2 SFTPD FHL1 TNFSF12 TNFSF4 C1S GINM1 CST3 GREM1 NECTIN3-AS1 CCDC3 FN1 RGS4 UNC45A MAP1LC3B MAN1C1

Low expression (580):
CCL24, CYRIB, LOC100130548, TCERG1, WDR43, CHERP, SSPOP, CPO, PNMA8B, TTI1, CPSF6, INS, TRARG1, POLD3, ETNK2, CCDC138, WDR5, SP3, NET1, CLUH, RFC4, FAS-AS1, DDX11, COL2A1, NRF1,
GABPB1, DHODH, CBX3, SET, ORC2, RBM15, U2SURP, ANP32B, NUP155, POLR1F, QTRT2, TMEM225, TRAIP, HNRNPL, RBIS, RBM12, ATL2, TMEM121B, ISOC1, PPP1R15B, MIOS, EGFL6, FLVCR1, MIX23, SDR16C5,
ACTL6A, NOL11, TMEM51-AS1, MDC1, FANCA, ERI2, TRA2B, TOPBP1, PRSS27, BRIX1, TAF1A, SASS6, MYH1, RRP1B, RSKR, LECT2, DDX46, LBR, GINS1, SSX2IP, NOP58, ISM2, TMEM209, EZH2, USP31,
XPO1, ZNF335, NBEAL2, URB2, HAUS5, CXorf58, JPT2, UGT2A3, SNRNP200, PAXBP1, NUP107, AUNIP, CEACAM5, CHD1, ORC1, KDM3B, TMPO, PAICS, CEP83, MRPL3, LOC727924, MED30, KIF5A, CDCA7, DKC1,
CEP72, FANCL, ESPL1, TAF4, GJA8, SNORA72, IQCB1, MIS18A, LHX1, DEPDC1B, LOC100506289, HMGB3, LOC100130458, NUP54, CALHM3, SNCB, EME1, SFPQ, PIGA, LIN9, ILF3, DENND6A, SVOP, SUV39H2, NUP153,
STMN4, MTF2, AHCTF1, RBMX, DCAF1, TOR2A, DEGS2, TTF2, TRMT6, RHBG, TACR1, BRCA1, DAZAP1, PNPT1, FUBP1, PRIM1, CLNK, STIL, PTBP1, MCM6, IMMP1L, HMGB2, H2BC13, POLA1, BORA,
CNOT6, PRELID3B, DEFA4, DIDO1, SLC5A6, CD160, E2F8, ZMYND15, FKBP4, RNF138, RCL1, DBF4, GUSBP1, C15orf62, TARDBP, C5orf58, UTP18, UBA2, CA6, POLQ, OR1J4, KDM1A, SPATA12, C6orf163, EXOSC8,
MSL2, CMSS1, NDC1, PPAT, MAP3K14, HAMP, NUP205, PAXIP1, STH, SCAF4, CDCA5, TRIM24, FANCG, STK35, DHX37, CLSPN, CCL21, RMI1, EFTUD2, KDM4D, CCNYL2, KNTC1, NR2C2AP, NHERF1, SMCR5,
POLR2B, ZBTB39, FXYD7, TTLL12, SLC25A15, RFC5, RFPL2, PRMT3, NUP160, LOC286083, LINC01561, HS3ST6, GINS3, NDRG2, LCOR, OR51E2, RFC3, ZP4, ZNF280C, GDF2, MCM10, NYX, FBXO45, TSLIG3B, KIF18A,
DNA2, EOMES, CCT6A, ARHGEF39, ARHGAP19, PRR23E, RBL1, GDF9, ACTR3C, PILRA, HNRNPA3, SART3, RCE1, LACRT, AURKA, LYPLA1, SRSF6, CSTF2, KIFC1, C4orf36, CDT1, XRCC2, DKFZp451B082, PNN, CLDN20,
PRPF39, C14orf180, ATAD2, NEK2, ALYREF, UPK3A, MND1, MUTYH, SMC4, APH1A, NCAPH, POLR1B, PUS1, CDK2, CEBPA, AFG3L1P, VN1R2, RCC2, MAB21L4, H3-3B, USP37, SNW1, MCM8, NT5C3A, FETUB,
NSUN2, AGPAT5, TTF1, TMTC4, PHF24, TRA2A, CEP152, LOC100129617, LOC151760, DDIAS, DRAXIN, ADNP, PARP1, ZNF138, EXOSC2, TIMCC, TMEM213, MYORG, MGC27345, SRSF1, WDR97, LOC339807, CHRNA5, RPS6KA5, MCM7,
RPA3, NUP35, NDST3, KIF14, TUBA8, BLM, SSRP1, CAGE1, USP1, LOC100288637, MCM2, CCNF, ADGRE3, PPP1CB, LOC440704, TTK, PRPF4, EQTN, RAD51AP1, PDE7A, KIF15, IL23A, NUF2, CTCF, SPAG5,
SRSF2, ZNF124, PLK4, HNRNPH1, NAA15, POLE, IL5RA, GEMIN5, CDX4, ELOA2, TMPRSS11B, RAD54L, RPIA, ABCB7, SYNE4, RFC2, TADA1, KIF23, NUSAP1, PAGE1, LOC401463, LOC253044, CPSF4, LIN54, TREML2,
ALG6, CPNE5, PDSS1, ARHGAP39, CPAP, E2F1, LOC100506107, CEP95, CD48, CDC25A, PAQR4, KRT222, SNHG20, TOP2A, DDX55, RAE1, CYP2W1, NSD2, UBXN2B, MRPS30, ZCCHC8, TCF3, STIM2, TTC32, DCDC2,
PRKDC, ZNF639, RECQL4, PDZD4, SPMIP10, CKS2, EXO1, MCM9, RND1, RRP15, NUCLEOLIN, ST8SIA5, IRF8, FAM81B, CIT, STRBP, HNRNPD, TTLL4, EEPD1, CHEK1, ZNF507, DNMT1, OIP5, KCNF1, RFWD3,
POLE2, DDX18, XRCC3, LEFTY1, HTR3B, MTBP, CDC45, TBC1D31, SMARCC1, WDR4, HEATR1, GART, COLEC12, ODF4, KHDRBS1, CHAF1B, BEND3, QSER1, LOC100506473, ZBTB2, CYP7B1, KIF2C, AURKB, LOC100507194, MYO7A,
REL, ATP23, SNHG1, METTL21A, SFMBT1, RBBP5, CCDC34, TSEN54, WTAP, LSM5, GEMIN2, BLTP3A, TRIM14, RUVBL1, LMNB2, NXPH1, GGCT, SEBOX, KLK7, PPP1CC, KRT74, PET117, SRRM1, PLVAP, ORM2,
ZBTB35, SFXN1, HIRA, CCAR2, FANCB, CHTF18, WDHD1, UCHL5, PKHD1, TPD52, HTR1E, ACSF3, FBL, ADNP2, MCM3, SNORD104, MAD2L1, ARL6IP6, NUP85, YJEFN3, RMI2, ZNF146, WDR3, CWC22, KDM2B,
AMH, RBM39, ONECUT1, KIF11, BEST4, CAPN15, P2RY10, APRG1, MRPS31, LSM6, BUB1B, PRR11, OTP, C19orf48P, BMS1, RBBP8, TSPEAR, TRAV21, TWNK, HSPA9, DSTNP2, SRSF7, SOX14, PFAS, TFAM,
LOC100505666, HMMR, NFE2, CDC7, PWP2, DNAAF8, ODAM, NUP37, BRCA2, MRGBP, CERS1, MDM4, PLAGL2, RNPS1, RNASEH2A, CIAO2A, DMBX1, ATP2B2, ZC3H15, N4BP2, HNRNPA1, TEDC2, HNRNPA2B1, DNAJC2, CDK1,
PPRC1, FASTKD3, FANCC, CENPA, CDCA8, SPICE1, FGF17, SUV39H1, MAGOH, DKFZP586I1420, ANKHD1, MAML1, PFDN6, FANCM, DDX21, SHMT1, PLEKHG1, VCPKMT, ZNF367, H2AC17, DENND11, CENPK, NCR3, EYA3, NOLC1,
KIF22, GEN1, FAM81A, CDC42SE2, DTL, MTFR2, RBM12B, UBAC2-AS1, TCTN2, TGS1, SUDS3, SLC6A18, SNX10, ZNF267, DDX27, FGFR4, OR51E1, EWSR1, TPSD1, EN2, CNBP, ORC6, GPT2, DENND4B, DGKD,
CCDC137, PROSER1, KIF4A, SMARCD1, LOC100507599
